# inner dynein arm

Organism: Drosophila melanogaster
Source: FlyBase phenotype annotations (phenotypic class, or the anatomical structure affected)

Genes whose perturbation gives this phenotype (1):
- Dnaaf4 (Dynein axonemal assembly factor 4): Dnaaf4<null> (adult stage) PMID:35873488
